Organism: Homo sapiens
Source: KEA3, STRING.bind library
Content: physical partners from STRING

Interacting proteins (38):
TUBA3C, LTV1, TUBA1B, TUBB8B, CRY1, TUBA3E, CEP97, CEP164, PNO1, TUBA1A, A1BG-AS1, RIOK1, CRY2, PER2, TUBB2A, TUBG1, TIMELESS, TUBD1, CCP110, TUBB8, BYSL, TUBA1C, CDK1, CEP83, CKAP5,
RIOK2, TUBB2B, TSR1, TUBB4B, ANKLE2, TUBA3D, PER3, TUBA4A, TUBB4A, RPS3, TUBG2, TUBB, PER1

Kinase: TTBK1 (tau tubulin kinase 1)
